GO term: base-excision repair, AP site formation
Species: Dictyostelium discoideum
Database: Gene Ontology annotations
Description: The formation of an AP site, a deoxyribose sugar with a missing base, by DNA glycosylase which recognizes an altered base in DNA and catalyzes its hydrolytic removal. This sugar phosphate is the substrate recognized by the AP endonuclease, which cuts the DNA phosphodiester backbone at the 5' side of the altered site to leave a gap which is subsequently repaired.
Identifier: GO:0006285
Parent terms: is a DNA metabolic process; part of base-excision repair
Child terms with annotated genes: base-excision repair, AP site formation via deaminated base removal (2)
Aspect: biological process
Evidence codes: IBA biological aspect of ancestor; IEA electronic annotation

Genes annotated directly (2):
- apnB (hypothetical protein): involved in, IEA; IBA
- ogg1 (8-oxoguanine DNA-glycosylase): involved in, IBA

Further genes annotated to more specific terms (2):
uglA, uglB
